GOBP_DITERPENOID_METABOLIC_PROCESS
Homo sapiens, MSigDB 2026.2.Hs, GO biological process

diterpenoid metabolic process

Exact source: GO:0016101

Members (94):
ABCA4, ADH1A, ADH1B, ADH1C, ADH4, ADH6, ADH7, AKR1B1, AKR1B10, AKR1B15, AKR1C1, AKR1C3, AKR1C4, ALDH1A1, ALDH1A2, ALDH1A3, ALDH3A2, ALDH8A1, AOX1, APOE, APOM, AWAT2, BCO1, BCO2, CEL,
CES1, CES2, CLPS, CYP1A1, CYP1A2, CYP1B1, CYP26A1, CYP26B1, CYP26C1, CYP27C1, CYP2C18, CYP2C8, CYP2D6, CYP2S1, CYP2W1, CYP3A4, CYP3A5, CYP3A7, CYP4V2, DGAT1, DGAT2, DHRS3, DHRS4, DHRS4L1, DHRS4L2,
DHRS7, DHRS9, HSD17B6, LDLR, LIPE, LPL, LRAT, LRP1, LRP2, LRP8, MOGAT3, PECR, PLB1, PNLIP, PNPLA2, PNPLA4, PRMT3, RARRES2, RBP1, RBP2, RBP3, RBP4, RDH10, RDH11, RDH12,
RDH13, RDH14, RDH16, RDH5, RDH8, RETSAT, RGR, RLBP1, RPE65, SCPEP1, SDR16C5, SDR9C7, SRD5A1, TTR, UGT1A1, UGT1A3, UGT1A7, UGT1A8, UGT1A9
